Gene set: lymphoproliferative syndrome
Species: Homo sapiens
Database: Enrichr library OMIM Expanded
Set type: genes associated with a disease
Resource: http://www.omim.org/downloads

Genes (83):
PPP2CA, FOS, HSP90AA1, ARHGEF4, BUB1, ADCY2, AKAP13, APC, CGA, CAV1, ADCY1, PRKACA, AHR, LHCGR, ADCY5, EGFR, SMAD1, KPNA2, GNAQ, CREBBP, DRD2, THRA, NRAS, CXCR2, PTPN13,
CCND1, JAK1, ADORA2A, NR2F1, GNAI2, CASP8, DRD1, GIPC1, FUS, HNF1B, HDAC2, CSNK2A2, CAV3, STAT3, NFKB1, PTPRK, ARNT, EP300, TSHR, IQGAP1, CTBP1, LHB, PTPRU, NCOR2, HNF4A,
CDK1, PLAG1, RGS18, AIP, CSNK2A1, OPRD1, PTK2, ADRB2, PIK3R1, CTNNB1, TSHB, VIPR1, SH2D1A, GTF2B, RELA, CREB1, HMGA2, HNF1A, CDX2, CEBPA, POU2F1, CASP10, CRHR1, PTGIR, NHERF1,
GNAS, PPARA, FAS, MEN1, AXIN2, IGF1R, JAK2, TFAP2A
